GOBP_MITOTIC_CHROMOSOME_CONDENSATION
Mus musculus, MSigDB 2026.2.Mm, GO biological process

mitotic chromosome condensation

Exact source: GO:0007076

Members (16):
Akap8 Akap8l Atf6b Baz1b Chmp1a Ncapd2 Ncapd3 Ncapg Ncapg2 Ncaph Ncaph2 Nusap1 Phf13 Smarca5 Smc2 Smc4
